Set: klf2
Organism: Homo sapiens
Source: Harmonizome dataset GeneRIF Biological Term Annotations
Set type: biological term
Association: gene-biological term associations from literature-supported statements describing functions of genes
Measurement: association by literature curation
Kruppel-like factor 2. Kruppel-like factors (KLFs) are a family of broadly expressed zinc finger transcription factors. KLF2 regulates T-cell trafficking by promoting expression of the lipid-binding receptor S1P1 (S1PR1; MIM 601974) and the selectin CD62L (SELL; MIM 153240) (summary by Weinreich et al., 2009 [PubMed 19592277]).[supplied by OMIM, Feb 2011] (NCBI Entrez Gene Database, 10365)

Genes (36):
- ANGPT2 (angiopoietin 2)
- ATF2 (activating transcription factor 2)
- CCR5 (C-C motif chemokine receptor 5)
- CXCR4 (C-X-C motif chemokine receptor 4)
- EZH2 (enhancer of zeste 2 polycomb repressive complex 2 subunit)
- F2R (coagulation factor II thrombin receptor)
- FBXW7 (F-box and WD repeat domain containing 7)
- FOXO1 (forkhead box O1)
- HDAC5 (histone deacetylase 5)
- HIF1A (hypoxia inducible factor 1 subunit alpha)
- HMOX1 (heme oxygenase 1)
- KDR (kinase insert domain receptor)
- KLF1 (KLF transcription factor 1)
- KLF13 (KLF transcription factor 13)
- KLF2 (KLF transcription factor 2)
- KLF4 (KLF transcription factor 4)
- KLF5 (KLF transcription factor 5)
- KLF6 (KLF transcription factor 6)
- KLF8 (KLF transcription factor 8)
- LIF (LIF interleukin 6 family cytokine)
- LIN28B (lin-28 RNA binding posttranscriptional regulator B)
- MIR126 (microRNA 126)
- MIR92A1 (microRNA 92a-1)
- MYCN (MYCN proto-oncogene, bHLH transcription factor)
- NFE2L2 (NFE2 like bZIP transcription factor 2)
- NOS3 (nitric oxide synthase 3)
- NUCLEOLIN (nucleolin multifunctional protein)
- PFKFB3 (6-phosphofructo-2-kinase/fructose-2,6-biphosphatase 3)
- RELA (RELA proto-oncogene, NF-kB subunit)
- SHC1 (SHC adaptor protein 1)
- SMURF1 (SMAD specific E3 ubiquitin protein ligase 1)
- THBD (thrombomodulin)
- TP53 (tumor protein p53)
- WEE1 (WEE1 G2 checkpoint kinase)
- WWP1 (WW domain containing E3 ubiquitin protein ligase 1)
- ZFP36 (ZFP36 zinc finger CCCH-type)
